brain development
Mus musculus, miEAA, miRPathDB GO Biological process mature

microRNAs (6):
- mmu-miR-532-5p
- mmu-miR-874-3p
- mmu-miR-3080-3p
- mmu-miR-511-5p
- mmu-miR-135b-5p
- mmu-miR-135a-5p
